VZ in ventrolateral prefrontal cortex
Homo sapiens, Harmonizome dataset Allen Brain Atlas Prenatal Human Brain Tissue Gene Expression Profiles

Set type: tissue
Association: gene-tissue associations by differential expression of gene across tissues
Measurement: gene expression by microarray

High expression (1284):
MOS, MAVS, CNTFR, TACO1, BCL2L13, MRC2, M6PR, PAFAH2, GTF2IRD2P1, LDLRAD3, MBD6, DENND11, RPP14, DFFA, NFYC, MINDY1, DCP1B, DDX6, DCAF16, TYW1B, PHF13, PNRC1, CRNKL1, GLYAT, ITFG2,
TOR1AIP2, PDE9A, IPO9, H3-5, SIN3A, XPO7, C1orf226, FAF2, HVCN1, LYAR, RCL1, TOB2, SF1, RGN, MACROH2A1, UNK, MAPK1, POLG, KRT16P2, ZNFX1, PIM1, ACAD10, ACSM5, DDX27, STAT5B,
HSPA6, ACVR1, CHTOP, FRMD7, PLXNB2, USP4, BAGE3, HIGD2B, H1-0, UTP20, HKDC1, RNF114, LOC643085, CASP6, BSDC1, CHCHD2P6, ACTN1, H2BC18, ZNF395, OR5C1, CTNNA1, DIP2B, H1-10, KIAA1958, SCARA3,
GUSB, MCUB, NAT10, JUN, DND1P2, PRPF4, LOC283701, GMCL2, HIP1, EFNB1, TOX3, PHYKPL, TCF19, ZNF260, P4HB, H3-4, EEF1A1P9, EDARADD, FAM117A, C2orf68, KRI1, FNTA, LOC100128361, NANOGP1, PSMC3IP,
C1orf94, CD177, PHACTR4, ZNF785, CWF19L1, TTC31, UBE2R2, H3C13, LRRC37A4P, TSEN34, LIMD1, EP400P1, F2R, LOC401357, BOC, SRSF4, NME6, TMEM79, H3C12, FBXW8, THRAP3, DNAJB1, MTRFR, BPNT1, CGAS,
PATZ1, PTGR3, BMF, FRS2, ATPAF2, NELFCD, TEX15, TXNDC2, H6PD, ZC3H7A, C1orf35, LRRC37BP1, PLVAP, HNRNPK, NCAN, CBL, SOX3, IFNLR1, CTSF, DET1, EQTN, TMED4, KDM5A, CXorf38, NEDD4L,
SSH1, ZNF34, UTF1, VGLL4, ZBTB48, ZFAND3, H3-3B, NHLRC2, PDK2, TRMT5, CIMIP2C, GNB1, DPF2, DDX47, WNT16, THBS2, SPHK1, KHDRBS1, ZNF83, TRAF2, GAS2L3, TNRC6B, PRPSAP1, VPS35, KLHL21,
FGFBP3, GTF2I, NECTIN4, NVL, ANXA2P3, SLC4A11, NLRC5, ANG, PRPF38A, ZNF417, COG4, FOXO4, TPP1, LOC727820, LRRC19, RPRD2, SHMT1, OSGEPL1, EIF1, CD5L, ZNF426, CCDC150, ABCC3, UFSP2, IDH2,
GUCY1B2, COMT, PLEKHG4B, PRKD2, LY6S-AS1, PTPN21, SNRNP200, TMPRSS2, CRTC2, SAMD4B, ALKBH1, P2RX4, LOC441124, TEX19, ORC1, ADGRG6, OTX1, TJP3, TBC1D22A-AS1, H3C15, AS3MT, SETSIP, TAS2R9, SCAMP4, PFKFB3,
CCDC9, ECI2, PTGIR, SPEN-AS1, ARSD, CRTC3, SETBP1, DLEU2, RUSC1-AS1, CEACAM22P, WASF2, ZNF568, IL6ST, DNAJC11, CHD4, GPCPD1, SLC36A2, GGA1, CRYAA, MAN2B1, SNRNP48, TIMP2, PSMD11, FRMD4A, CA3,
ILDR1, FBXO32, ZNF528, HMGN2P15, AMBN, OBSL1, SP8, XRCC6, CPT2, AGO2, IPO5P1, GSTM2P1, FES, WEE2-AS1, NXN, SF3A1, CDON, MAP3K14, RNF151, PGGT1B, DCAF7, MTX3, TSHZ1, BUD13, BFAR,
SMAD5, PARP1, SDR39U1, METTL16, APOBEC3C, LOC100132062, FLNA, TMTC2, TAFAZZIN, IL11RA, C6orf89, CCS, CTBP2P5, ACVR2B, NUBP1, HMGN2, LRP6, GADD45G, PAX6, PALLD, DDB1, DCBLD2, TARDBP, SYT11, LOC780529,
GNAI2, TBL1X, LAS1L, LOC389842, HNRNPC, OSGEP, HOMER3, BRAT1, DLEU1, CITED2, KRTAP19-4, CDC14B, EXOC7, LOC442572, MIP, NHSL2, TGIF1, LOC100286946, DND1, RHOQ, LOC644006, KPNB1, PKD2, MKLN1, TNFRSF1A,
LZTS2, LOC401127, TEX101, TRMT10B, NBR2, NAGA, UHRF2, LASP1, LOC100132306, PRDM13, KLF3, LOC643387, LOC392264, LPIN3, TMEM132D, MUTYH, LOC150776, SEC14L3, APOL4, TLR10, ZNF143, SCN5A, GALT, ITGB8, LONP2,
HOOK3, LOC171391, ADCY7, PLAT, MS4A7, XRCC6P5, IGF2BP2, GOLM2, SLC1A5, NCAPD2, ARAP2, UBE2L3, ABCA1, MPPED2, RETREG3, NFKBIB, GLI3, DND1P1, TOB1, ATF6, ZNF219, KAT6A, SLC11A1, MYO3A, BLOC1S5,
MGC70870, SRRT, CD86, NUB1, WASHC4, S1PR3, ZNF691, GSTK1, NTMT2, HGF, SIPA1L2, CCDC142, ANGEL1, ARK2N, PRPF19, FCGR2A, CCDC127, ARID5A, IVD, HNRNPUL1, RAE1, TLE1, RNF214, GPX3, ADAM17,
DNAJB6, HILPDA, SNTB2, XPO4, LOC730234, GP9, CREBBP, LGALS4, TBL1Y, FOXN1, CHCT1, PLEKHA2, WRN, GPR137C, METTL25B, NONO, CRCP, MFAP2, USP38, RELA, SPNS3, TRIOBP, HNRNPA0, PRIM2, SMG6,
BBS1, HMGN2P46, CASQ1, EHBP1, ZNF383, NOX1, SEPTIN11, BANP, PILRA, RBM27, EMC4, QTRT2, RNF213, APEX2, DENND5B, TXNDC11, ZNF625, APBB2, HNRNPD, GDPD4, CTDSP2, MAPT-AS1, LRRC75B, HSPB1, OR2A1,
PCDHB12, TBC1D5, PPP2R3B, H1-2, CNPY4, CERK, MMP19, DAND5, MKRN2, FZD2, PLCG1, ZNF234, TBC1D22A, GDPD3, H3-3A, TRA2B, CCR3, LSG1, ALKBH5, BAZ2A, PPBPP2, H2AC1, CTBP2P4, HSD17B14, ARHGAP19,
NFRKB, POLR2D, PEA15, SHBG, BBX, GABPB1, ZNF609, KRTAP6-1, NOTCH4, INSM1, AQP5, RAB9BP1, TCEA2, SRGAP2C, SELPLG, DCAF5, CCDC174, CSNK2A3, ZNF22-AS1, PDCD7, FZD8, SLC26A9, LOC643441, JPX, C9orf153,
ZNF384, SLC31A1, OR7G1, FXYD3, LOX, RNF185, SOX2-OT, ASAP3, SNRPC, IFNAR1, PHAF1, VSIG10, PCNX1, SDF4, LRP10, H2AC6, MGARP, SETP10, LRRC1, EIF1P3, FBXL7, MED28, PRPF3, DPP9, CFI,
HBS1L, HSD17B3, SIGLEC7, FAM53C, TTC23, CLDND2, USP39, DNAJC8, ABHD4, WDR33, LGALS3BP, ZWILCH, CPSF7, ROBO1, LPXN, PYROXD2, THAP9, CPSF1, RFC2, NOP14-AS1, BBS2, CLECL1, MOB3B, HNRNPCL1, TSPAN5,
CCN1, ZNF620, AOAH, ITGA2, TCEA1, H3C11, TIGD6, GUCD1, LOC100133150, STON1, NFE2L2, ZC3H12C, KHSRP, HASPIN, CCNT1, PHF2, DPEP3, LOC341378, NKX3-1, LOC145837, MED12, CAPG, RNF222, MAPK8IP3, AP3M1,
GYS1, HDAC1, SULT1C4, CLIP3, SGK3, LOC100506282, NR2C2, UMPS, UPF3A, PCYT1B, RGL2, POLR2C, SLC44A2, SLC2A5, FCF1, TPD52L2, SH2D4A, MIR9-3HG, ARHGEF40, CENPL, SKIL, MFAP1, H2AC7, REEP4, RUFY1,
ALOX15, YJU2, DCT, AXL, CCDC22, TBC1D22B, SERPINB1, EPB41L4A-AS2, TGFB1I1, FOXP4, WWC3, CDK6, CWC25, ELAVL1, PLCE1, ZNF763, CCNK, SZRD1, LRRFIP1, SORD, PCDHGB6, IL33, PLEKHO1, EME1, THOC2,
SRY, FCRL3, GEMIN4, ATP6AP1L, AATF, UBE2I, MMS22L, TNIP1, MBD2, DNAJC9, TREM1, DLGAP1-AS2, EFEMP2, RRP8, HSPA2, SIM1, AQR, CHD7, PRAC1, NFKB2, CSTF1, TCP11, SYNE2, MOXD1, ANKK1,
CSTB, OR2A20P, ILK, FARS2, SERPING1, ERLIN2, CNNM3, ZSCAN25, PA2G4, GGTLC1, IKBIP, PRDM16-DT, ASCC1, MS4A14, H2AZ1, CUX1, MSI1, APAF1, FADD, KRT10, HSPA1B, ZNF500, KLC1, PDIA4, TRIM5,
GOLIM4, PDCL, CADM4, MIS12, SOX6, PEF1, TOP1, BTG1, FKBP10, TRIP10, IGF2BP3, NMT1, NUAK2, ROBO2, NUP205, SELENBP1, IGFLR1, RNPEP, ATF3, GSTM1, SNX5, BMP10, CLVS2, ATP1B1, NPEPL1,
SPATA13, TAS2R30, TYMP, KIAA2013, MIEF1, TBC1D1, RAB3GAP1, UPF1, MTCL2, CTSB, ACTMAP, MXRA8, PPP1R13L, PTBP1, LRRC25, BRAP, ZNF664, NR1H2, RBM42, TDP1, LIG1, NSUN4, CEP89, R3HCC1L, CICP22,
NEUROG1, LRRC52, PLIN2, GIT2, NBR1, ANXA2, KLHL20, LDB1, GGT2P, TTC7A, NIPSNAP2, TFAP2C, CLU, CDX1, RBM23, P3H2, PRDM1, ALDH9A1, PSRC1, ZNF550, PNN, EIF3I, KRTAP12-2, GUSBP3, MED11,
DDX52, HERC6, PAXIP1, RCC1L, RPUSD1, RANBP1, KIAA0586, EIF4EBP2, HLA-K, LRRC37A6P, CKB, WNK1, P3H1, PABIR3, MEPCE, NELFE, TCIM, LOC727803, LILRB1, H1-4, NRF1, RAB8B, THAP6, ANP32A-IT1, XPC,
SRFBP1, KCNMB3, SOX1, MXI1, WDR18, LOC100286895, PDE4C, IRF7, SCIMP, SYVN1, NPC1, PAPOLA, EVA1C, TYW3, SALL1, ABL1, LUC7L2, RSRC2, PTCH1, KCNE3, NIT1, CES3, RLIMP3, OTUD3, PPP1CC,
SZT2, DTD1, LINC01001, FADS1, TAF8, RCC2, TEP1, E2F1, DNMBP, PPP1R8, CNDP2, HNRNPL, TTI2, PPARA, E2F7, WDR75, LIN9, RBM14, MSN, HERC5, RNF130, POM121B, SEC16A, LEPROT, CDKN1B,
SGCB, WWC2-AS2, PXN, LOC100129034, GON4L, TUT1, HMGCL, OR5D16, MAPKAPK3, LBR, RBM43, FBXL12, IL18, C1orf56, DUSP16, SEC14L1, ATG7, TMEM248, PIH1D1, ARHGEF1, LRRC42, LOC649330, FLT3LG, SLC13A2, CSNK2A1,
UHRF1, LRRCC1, ARHGAP17, AP5M1, SLC2A10, CLK3, CASP2, ARHGEF10L, CNPY3, RPA2, POLDIP3, HDGFL2, SASH3, ZC3H18, SCML2, IGDCC4, SPEM2, H1-6, LRRC8A, PDE6B, DRG2, NUCKS1, H4C8, ZNF22, TFDP2,
NAIP, DNAI1, CCDC190, CDCA7, NFATC1, ZNF839, P3H4, ASH2L, SNX1, SLC35D2, NNMT, VIM, FBXO17, NCSTN, EIF4E2, KLK2, TKTL1, FFAR4, TMEM94, BRCA2, CALHM2, COPZ1, ELP4, ADAM9, TOE1,
PYGL, TTYH3, GTF3C4, FBXO43, DCHS1, APLN, EIF3IP1, FKBP15, MTHFD1, GPBP1, CMKLR2, TTLL13, KAT6B, INE1, HEATR6, CYFIP1, KDM3A, ZNF275, CENPO, GALNT16, UNC45A, MAP3K20, IL17RC, LIMS1, CHST14,
SFRP1, FRYL, OGG1, TMEM207, DVL2, B3GNT8, IRF2, DMRTB1, MBTPS1, TIAM2, GPR137B, SAP30L, ERCC6, TMEM87A, EGF, RND3, CDO1, ZAR1, HCK, WDR91, KRT10-AS1, CLEC7A, STARD9, FGFR1, NHLH1,
AEBP1, U2AF2, KIF18B, ATP1A1-AS1, TBXAS1, THYN1, JAM3, DTX2, CA12, MIS18A, WSB1, SLCO1C1, CIRSR, APOBR, STOM, PDGFD, CBX2, SFXN1, HCRT, CPT1A, PHYHD1, LAG3, IRF2BP2, SP2, HROB,
EXOSC10, RGS1, TTI1, GALK1, SCNN1D, GRAP, HCG22, EMSY, TAGLN2, TCF3, ZNF680, MCL1, VEZF1, NUP43, FGFR2, DNMT3B, FAM193A, EIF4A3, DDAH2, ZNF221, GIGYF2, LMNA, WRAP73, AFG2A, TMEM129,
KCTD6, GLIPR2, TPRA1, ARAP3, TXNDC16, DDX17, SCARB2, MACC1, SCGN, H4C4, MTG2, CCNT2, DAG1, ZNF207, ANXA1, HMGN1, CWF19L2, PHF21A, PIP5K1P1, KRT7, NFKBIA, RBL1, MON1B, IKBKB, RFC1,
POFUT2, GUSBP11, SLC15A3, PSIP1, RPA1, RBP2, TREM2, ARAF, DUS2, NRG1, MAGOH, MYBL1, OR2A9P, RIT1, YME1L1, COL4A5, UGDH, NUP62, MIR9-2HG, FBXO21, KMT5A, LOC729088, PUM1, RBM4B, RNF135,
NRM, C1RL, DOT1L, DARS1, GAPVD1, TCL1A, ANXA11, TRERF1, POLD1, MDK, DHX40, CREB3L4, ZNF765, POLI, INVS, PKN3, WIPF2, CTSD, JAK1, NGLY1, SWAP70, ITGA6, DDX23, AJUBA, SEPHS1P4,
DCPS, RERE, FAM182A, PPIB, TMEM131L, POLR2J, CHST10, SBNO2, LAX1, SART3, PRELID2, MCM4, FSTL1, MSI2, DHTKD1, KIF1B, PRR14, OXER1, NEMP1, TRMT112, DDR1, ERAP2, PGM1, ICE2, TLK2,
PBXIP1, IL13RA1, BIN3, E2F5, TMEM11, ZNF614, AFG3L1P, ENO1, PDPN, CASP1, PDE3B, LAMP5, CNN3, H3C6, CYP27A1, USPL1, ERBB2, PTGDR, EZR, SLC66A1, RELL1, PPCDC, LMNB1, PIK3R5, MCM7,
POLA1, INTS9, H4C1, HADHA, LOC646890, PPIE, HOXA-AS2, CAPN6, HNRNPF, DKC1, LOC441601, CICP26, HMGB3P30, ABHD15, XRCC1, VANGL2, MED20, KCNH7, GJC1, LINC00900, CDC14C, HEXA, PRPF8, ETV1, RFX2,
LINC01061, APOM, SNX33, VAX1, PBX1, MCM5, PERM1, LITAF, IL18BP, ZDHHC6, PTMA, SSRP1, FUOM, LOC100131582, LRRC37A16P, TREX1, HPS5, H3C10, NAALADL1, PKMYT1, SOX2, ZNF460, DAZAP2, PHLDB2, CD37,
NFATC3, ARNT, NRIP2, GYPC, AGO1, INHBB, CKAP5, C18orf54, ZNF446, CAT, SCRN2, TAF4B, REST, IFNA4, RNASEL, TIMELESS, NKX3-2, H2AC17, CD99P1, SREBF1, LINC02249, NOM1, BMS1P4, FOXM1, AMMECR1,
PNRC2, CDK5RAP2, GHRLOS, SLC37A4, SLC8B1, CTBP2, SNAPIN, PPP1R35, PDLIM7, CCDC59, PALS1, LRRC57, FOXD4, STAG2, ENPP1, GEMIN5, MCM8, RCOR2, PCBP3, RPP30, ZNF440, COL11A1, TMEM132B, SRSF2, CYP1A2,
DCAF13P3, ROM1, SRRM1, STOX1, ANXA2P1, IRF1, ACY1, TRIM21, LIAS, PPBPP1, GAS1, TP53I13, RASSF2, DYNLT2, SPG7, CHD6, ACVR1C, QRICH1, AKR7A2, LINC00265, MYORG, WFDC10A, GATAD1, AAMP, SMARCE1,
ZNF438, H4C2, ZNF674, TMEM14EP, ZNF511, ARHGEF5, BORCS5, ABCB7, TOP3A, MAML3, CKAP2, RNASET2, ELF1, WDR31, CIP2A, JUND, METTL17, CTSS, TPT1-AS1, TYK2, SMG9, GGT6, SNAPC3, WDFY2, SELENON,
IQGAP2, BEST3, QKI, GALP, NEMP2, S100PBP, IL6R, NBPF3, TMEM98

Low expression (328):
UQCRFS1, ATP5MG, PTS, ZNF215, CYP4X1, NME2P1, SNTG2, TRIB3, NFE2L3, KLF4, NME2, GRM7, KIAA0319, IFT20, C2orf69, TM9SF2, SLC25A33, STXBP5, NAP1L6P, TSPAN17, CCNQ, IL13RA2, VXN, RAB3IP, C1DP3,
DNAJB11, OR2T12, RFK, PANK3, SYT12, LOC644189, TYW2, SAE1, BBLN, PLA1A, NTAN1, BMAL2, SNHG32, RPP38-DT, SRD5A3, LINGO2, EXTL1, ABHD12, PPFIA3, LRRTM1, DYNLT2B, NME1, C1D, AQP11, SEC61A2,
SLC7A10, PLEKHA6, FIBIN, BFSP1, CCN3, CAPN14, SEC11C, MAGEB2, IRAK2, CIPC, HPRT1, PRKCE, SH3GL3, SULT1A1, IQCH, TSPAN19, SNHG8, AKAP11, SNCB, AFAP1L2, BOLA3, PSMG1, KCND2, IFTAP, EEF1A2,
TTC39C, KLLN, EVI5L, ACOT4, HS3ST5, DUSP23, N4BP3, STAMBPL1, SNORD81, NELL2, KIF6, NGEF, SULT4A1, ATP1B3, TXNDC9, SYCE1, RNF32, UQCRHL, TPST2, CA4, CATSPERZ, SNCA, TTLL11, SCO2, RERGL,
LIG4, LOC151174, CXADR, FAM78B, GNG8, KCNJ6, NFE2L3P2, ABHD17C, HSPH1, UCHL3, BEX2, NPNT, TUSC3, MRPL34, USP31, ATP5MC3, DMAC1, MRPS6, METTL21A, C2CD2L, KLHL32, MPV17L, CDH9, NANS, ARV1,
VPS50, SHLD2, RTN4IP1, TSLIG1, NAP1L2, RIT2, CCNQP1, CALN1, RIIAD1, ATP6V0B, BRINP3, REV1, PPP1R14C, SRP19, NDUFA5, ARL8B, PDIA2, RAC3, MTCH2, PTEN, LNX2, PGP, ENTREP2, MAPDA, C11orf71,
LOC647030, RHOU, NDFIP2, TMEM126A, PRKAG2, CISD1, HOOK2, MGC2889, ZNF23, PDGFA, HMGCR, MRPS21, KLRC4, PARD6A, ARFGEF3, SNX10, MTUS2, MIF, CKMT1B, CRIPTO3, MMD, SH2D5, NPM3, SYNJ2, CCDC178,
PELI3, PFDN5, GON7, ANKRD46, OR2L13, F12, RAB3B, ZNF233, PHYHIP, PAXX, KBTBD8, BLOC1S2, HEATR3, DYNC2LI1, FIS1, TIMM17A, PDCD5, PTPN20, LETM1, PTGDS, DDN, RPS2P32, LSM10, HENMT1, SLC6A15,
FRZB, TDRD7, ZNF415, DYNLT3, AMN1, SULT1A4, TTC9, MCTP1, TRAPPC5, STX3, SLC25A12, NDUFAF4, PAK6, SLC35B1, TSTD1, VWC2, VSNL1, SLC25A32, PCYOX1, DEMA1, KCNMA1, SERPINI1, RELCH, CPE, EEF1B2,
PDZD2, ZFYVE28, LARP6, ZBTB8OSP1, TRAM1L1, CALY, TOMM7, LOC375196, SHANK3, SLC25A14, FAM13B, TCP10L, SH3GL2, CABYR, LRRC24, BATF3, DSTN, TRAF3, RIC3, UQCRHP2, MTHFD2, RAB3C, C8orf74, NOPCHAP1, SYT3,
ANK3, HOOK1, HMGCS1, CYP4Z1, PIK3R3, RHOV, CCDC24, PPP1R26, KDM7A-DT, OCIAD1, CDS1, NDUFB1, GABRA2, ROGDI, TNFRSF21, ACSL3, PIERCE1, PMCHL2, SLC9A6, DENND10, MRTFB, FSD1L, FAM153B, KASH5, HACD1,
DNAJA2, ORC4, MARCHF2, ADCY1, CYP26B1, PPM1N, SMIM13, GTF3A, EDEM3, FAM241B, KRT19, HYCC2, PCDH7, COX7C, C12orf75, LOC729164, AHR, FAM174A, RAB15, MAPRE3, MIR22HG, B3GALT6, SELENOT, FLT3, DNAH5,
TBC1D8, RELL2, CES5A, LPO, ENTPD7, SULT1E1, DDI2, SV2B, PPP3CA, MAGEH1, SH3BGRL2, NSMF, DEF8, SULT1A2, ITGA3, CPEB2, PCDH17, CFAP36, STK32A, PLAAT1, SLC6A11, BEND6, GABRA5, C6orf58, NIPSNAP3A,
OLFM3, CCDC186, HTR7P1
